Organism: Homo sapiens
Source: DSigDB
Evidence: ChEMBL activity

Targets (2):
- DRD1 (dopamine receptor D1): Potency 223.9 nM; Potency 112.2 nM
- MTOR (mechanistic target of rapamycin kinase): Potency 5847.9 nM

Compound: (+)-Butaclamol
